Organism: Caenorhabditis elegans
Source: WormBase anatomy annotations

Genes expressed here (6):
- elt-6 (Transcription factor elt-6): WBPaper00004833
- egl-18 (Putative transcription factor egl-18): WBPaper00004833
- nhr-2 (Nuclear hormone receptor family member nhr-2): WBPaper00040986 | uncertain, WBPaper00002779
- ten-1 (EGF-like domain-containing protein;Teneurin-1;Tox-GHH domain-containing protein): WBPaper00025239
- pes-1 (Forkhead box protein pes-1): WBPaper00040986; WBPaper00001926
- hcp-3 (Histone H3-like centromeric protein hcp-3): uncertain, WBPaper00005281

Genes expressed here: WBPaper00040986 (11):
B0310.2, sdz-28, sea-1, hlh-26, tbx-11, ref-1, lsy-27, his-72, hmg-11, aptf-4, F38C2.7

Structure: ABpraap
embryonic cell
Identifier: WBbt:0006548
Parent terms: is a embryonic cell
